Organism: Sus scrofa
Source: Gene Ontology annotations
Aspect: biological process
Evidence codes: IBA biological aspect of ancestor; IEA electronic annotation; ISS sequence or structural similarity

Genes annotated directly (4):
- SLC31A1 (solute carrier family 31 member 1): involved in, ISS; IBA; IEA
- SLC31A2 (solute carrier family 31 member 2): involved in, IEA
- STEAP3 (STEAP3 metalloreductase): involved in, IBA
- STEAP4 (STEAP4 metalloreductase): involved in, IBA

GO term: copper ion import
The directed movement of copper ions into a cell or organelle.
Identifier: GO:0015677
Synonyms: copper ion uptake
Parent terms: is a copper ion transport
